Organism: Homo sapiens
Source: Harmonizome dataset DGIdb Drug Targets 2026
Set type: drug
Association: protein-drug associations by data aggregation and curation
Measurement: association by data aggregation

Genes (16):
- RGS4 (regulator of G protein signaling 4)
- MPHOSPH8 (M-phase phosphoprotein 8)
- CBX1 (chromobox 1)
- ATXN2 (ataxin 2)
- BAZ2B (bromodomain adjacent to zinc finger domain 2B)
- ALDH1A1 (aldehyde dehydrogenase 1 family member A1)
- CYP2C9 (cytochrome P450 family 2 subfamily C member 9)
- MAPT (microtubule associated protein tau)
- KDM4A (lysine demethylase 4A)
- CYP2C19 (cytochrome P450 family 2 subfamily C member 19)
- VDR (vitamin D receptor)
- CYP2D6 (cytochrome P450 family 2 subfamily D member 6 (gene/pseudogene))
- NFE2L2 (NFE2 like bZIP transcription factor 2)
- EHMT2 (euchromatic histone lysine methyltransferase 2)
- CYP3A4 (cytochrome P450 family 3 subfamily A member 4)
- AR (androgen receptor)

Set: DOCEBENONE
Link: https://dgidb.org/results?searchType=drug&searchTerms=DOCEBENONE
